SERAC1
Homo sapiens, miEAA, NPInter mature

microRNAs (7):
- hsa-miR-1197
- hsa-miR-1911-3p
- hsa-miR-1912-3p
- hsa-miR-27a-3p
- hsa-miR-27b-3p
- hsa-miR-3153
- hsa-miR-646
